Horseshoe kidney
Homo sapiens, Enrichr library Rare Diseases GeneRIF Gene Lists

Set type: genes associated with a disease
Resource: https://www.ncbi.nlm.nih.gov/gene/about-generif

Genes (125):
ABCC2 ACTN4 ADRA2A ADRA2C AKR1C4 AKTIP ALG2 ALK ANKFY1 ARRB2 ASPNAT AVPR2 BAIAP2 BEST1 C19orf33 CA2 CAMK2A CDH1 CERS2 CFAP418 CHMP7 CLDN1 CLDN16 CLDN3 CNR1
CREB1 CREB3L1 CTNNB1 CYP27B1 CYP2D6 DKK1 DLG1 DNMT1 DNMT3A DNMT3B EGFR EPB41 ERVW-1 ESR1 ESR2 EWSR1 FUS FZD5 GAS1 GCG GPBAR1 GRK2 HMOX1 HNF1B HOOK1
HTT IFITM2 IFITM3 INS IPMK ITGAM ITGB2 KCNB1 KCNJ1 KCNJ11 KCNJ2 KCNMA1 KCNS3 LAMA5 MRTFA NFAT5 NPHS1 OPRD1 OPRL1 OPRM1 PAX2 PAX8 PDCD6 PKHD1 PLAUR
PLG PLSCR3 POU2F1 PRCC PRMT1 PTPN6 PUF60 RAC1 RBL1 RGS16 RPGR RYR1 SCARB2 SCN5A SLC13A3 SLC26A7 SLC2A9 SLC30A9 SLC40A1 SLC46A1 SLC4A1 SLC4A4 SLC7A5 SMARCA4 SMARCB1
SNCA SNRPB SOX2 STAT3 SUFU SUMO1 TFE3 TFEB TFG TJP1 TLR2 TLR3 TRHR TRPM6 TSC2 TSG101 VCL VEGFA VPS29 VPS35 VPS4B WNT5A ZBTB16 ZHX1 ZNF354C
